HT-29
Homo sapiens, Harmonizome dataset Sanger Dependency Map Cancer Cell Line Proteomics

Link: https://cellmodelpassports.sanger.ac.uk/passports/SIDM00136
Set type: cell line
Association: gene-cell line associations by differential expression of genes across cell lines
Measurement: protein expression by mass spectrometry

Higher abundance (96):
- ETFA (electron transfer flavoprotein subunit alpha)
- ADNP (activity dependent neuroprotector homeobox)
- ETFB (electron transfer flavoprotein subunit beta)
- GPT2 (glutamic--pyruvic transaminase 2)
- AMOT (angiomotin)
- EPHB4 (EPH receptor B4)
- LIG3 (DNA ligase 3)
- MGAT5 (alpha-1,6-mannosylglycoprotein 6-beta-N-acetylglucosaminyltransferase)
- CNTRL (centriolin)
- GLG1 (golgi glycoprotein 1)
- STK39 (serine/threonine kinase 39)
- BRI3BP (BRI3 binding protein)
- PAK1 (p21 (RAC1) activated kinase 1)
- SPINT2 (serine peptidase inhibitor, Kunitz type 2)
- TIMM13 (translocase of inner mitochondrial membrane 13)
- MRPS30 (mitochondrial ribosomal protein S30)
- ASCC1 (activating signal cointegrator 1 complex subunit 1)
- ARVCF (ARVCF delta catenin family member)
- MTAP (methylthioadenosine phosphorylase)
- TAF15 (TATA-box binding protein associated factor 15)
- LYZ (lysozyme)
- SERPINA1 (serpin family A member 1)
- ANXA4 (annexin A4)
- CST3 (cystatin C)
- MRPL43 (mitochondrial ribosomal protein L43)
- AGRN (agrin)
- DIDO1 (death inducer-obliterator 1)
- CAVIN1 (caveolae associated protein 1)
- TGOLN2 (trans-golgi network protein 2)
- CCAR1 (cell division cycle and apoptosis regulator 1)
- SLC1A5 (solute carrier family 1 member 5)
- ARGLU1 (arginine and glutamate rich 1)
- EFNB1 (ephrin B1)
- NR2C2 (nuclear receptor subfamily 2 group C member 2)
- ATP6V1D (ATPase H+ transporting V1 subunit D)
- RPAIN (RPA interacting protein)
- MRPL48 (mitochondrial ribosomal protein L48)
- EI24 (EI24 autophagy associated transmembrane protein)
- RAD21 (RAD21 cohesin complex component)
- MRPL51 (mitochondrial ribosomal protein L51)
- SLC12A2 (solute carrier family 12 member 2)
- ASXL2 (ASXL transcriptional regulator 2)
- CSTF2 (cleavage stimulation factor subunit 2)
- HNRNPF (heterogeneous nuclear ribonucleoprotein F)
- MEPCE (methylphosphate capping enzyme)
- SIGIRR (single Ig and TIR domain containing)
- MRPL32 (mitochondrial ribosomal protein L32)
- CIB1 (calcium and integrin binding 1)
- LGALS3BP (galectin 3 binding protein)
- MED11 (mediator complex subunit 11)
- STAG1 (STAG1 cohesin complex component)
- MRPL57 (mitochondrial ribosomal protein L57)
- TMX2 (thioredoxin related transmembrane protein 2)
- SPINT1 (serine peptidase inhibitor, Kunitz type 1)
- LAMP1 (lysosome associated membrane protein 1)
- MRGBP (MRG domain binding protein)
- OXLD1 (oxidoreductase like domain containing 1)
- TSPAN3 (tetraspanin 3)
- MGA (MAX dimerization protein MGA)
- MLLT6 (MLLT6, PHD finger containing)
- PSAP (prosaposin)
- TJP2 (tight junction protein 2)
- BCKDHA (branched chain keto acid dehydrogenase E1 subunit alpha)
- BCAP31 (B cell receptor associated protein 31)
- MRPL33 (mitochondrial ribosomal protein L33)
- BCKDHB (branched chain keto acid dehydrogenase E1 subunit beta)
- THOC5 (THO complex subunit 5)
- MRPL44 (mitochondrial ribosomal protein L44)
- PDZD8 (PDZ domain containing 8)
- GMDS (GDP-mannose 4,6-dehydratase)
- MYO1B (myosin IB)
- ALDH4A1 (aldehyde dehydrogenase 4 family member A1)
- BET1L (Bet1 golgi vesicular membrane trafficking protein like)
- EPS8L1 (EPS8 signaling adaptor L1)
- THOC3 (THO complex subunit 3)
- XRCC1 (X-ray repair cross complementing 1)
- LGALS4 (galectin 4)
- MRPL40 (mitochondrial ribosomal protein L40)
- DERL1 (derlin 1)
- BAZ1A (bromodomain adjacent to zinc finger domain 1A)
- PYGB (glycogen phosphorylase B)
- QSOX2 (quiescin sulfhydryl oxidase 2)
- ECHS1 (enoyl-CoA hydratase, short chain 1)
- PRKAB1 (protein kinase AMP-activated non-catalytic subunit beta 1)
- MBNL1 (muscleblind like splicing regulator 1)
- TMEM59 (transmembrane protein 59)
- TM9SF3 (transmembrane 9 superfamily member 3)
- WFS1 (wolframin ER transmembrane glycoprotein)
- VSIG2 (V-set and immunoglobulin domain containing 2)
- ABCC3 (ATP binding cassette subfamily C member 3)
- MRPL1 (mitochondrial ribosomal protein L1)
- CLU (clusterin)
- ST14 (ST14 transmembrane serine protease matriptase)
- MUC5AC (mucin 5AC, oligomeric mucus/gel-forming)
- MRPS18A (mitochondrial ribosomal protein S18A)
- SLC7A1 (solute carrier family 7 member 1)

Lower abundance (97):
AAK1 AKT2 ANKS1B ANKS6 ARHGEF40 ASAH1 ATP1B3 BIRC5 C3 CCM2 CDKAL1 CIT CLASP1 DLGAP5 DNAJC30 EIF2AK3 ELMOD2 FAM169A FBXL20 FBXO7 FECH FRYL FTL FUT8 GAA
GGA3 GNE GNG10 HEBP1 HELZ HSD17B2 IGDCC4 IPO8 JUN KIFAP3 LGALS8 LMAN2L LOC101928860 LRRC27 LRRFIP2 LYRM2 MAP1A MRI1 MTFP1 NCK1 NENF NPTX1 NSUN4 OLFM4 P3H2
PIK3C3 PNKD PNO1 PPM1F PPP1R12C PPP1R18 PRMT2IP PSMB10 PYROXD2 QRICH1 RABEPK RABGEF1 RABGGTB RALGAPB RCSD1 REG4 RFT1 RILPL2 RPL13A RPL36A SETD2 SFI1 SH3PXD2B SLC16A1 SLC39A14
SLN SLU7 SRBD1 SRSF2 STAT3 SUMF1 TAB1 TCEAL4 TIPRL TMEM106B TMEM115 TMEM238 TP53I3 TRABD TRDN TSHZ2 TTC19 TUBAL3 VDAC3 VKORC1 VPS16 VPS51
